Organism: Homo sapiens
Source: Gene Ontology annotations
Aspect: cellular component
Evidence codes: IBA biological aspect of ancestor; IEA electronic annotation; IPI physical interaction

Genes annotated directly (2):
- RSF1 (remodeling and spacing factor 1): part of, IPI PMID:12972596; IPI with SMARCA5 PMID:9836642; IEA; IBA
- SMARCA5 (SNF2 related chromatin remodeling ATPase 5): part of, IPI PMID:12972596; IPI with RSF1 PMID:9836642

GO term: RSF complex
An ISWI complex that contains an ATPase subunit of the ISWI family (SNF2H in mammals) and an RSF1 homolog. It mediates nucleosome deposition and generates regularly spaced nucleosome arrays. In mammals, RSF is involved in regulation of transcription from RNA polymerase II promoters).
Identifier: GO:0031213
Synonyms: remodeling and spacing factor complex
Parent terms: is a ISWI-type complex
